Organism: Drosophila melanogaster
Source: Gene Ontology annotations
Aspect: biological process
Evidence codes: IBA biological aspect of ancestor; IDA direct assay; IEA electronic annotation; IMP mutant phenotype; ISS sequence or structural similarity; TAS traceable author statement

Genes annotated directly (12):
- CG13690 (uncharacterized protein): involved in, IEA
- mei-9 (meiotic 9): involved in, IMP PMID:9488459
- Mlh1 (Mlh1): involved in, IEA; IBA
- Msh6 (Msh6): involved in, IEA; IBA
- PCNA (Proliferating cell nuclear antigen): involved in, TAS PMID:9560378; IBA
- PCNA2 (Proliferating cell nuclear antigen 2): involved in, IBA
- Pms2 (Pms2): involved in, IEA; IBA
- RPA3 (Replication protein A3): involved in, IBA
- spel1 (spellchecker1): involved in, IMP PMID:10077620; IMP PMID:11815247; IMP PMID:12150919; IEA; 1 more
- Tdg (Thymine DNA glycosylase): involved in, IDA PMID:12711670
- tos (tosca): involved in, ISS; IBA; ISS PMID:8812111
- Xpc (Xeroderma pigmentosum, complementation group C): involved in, IBA

GO term: mismatch repair
A system for the correction of errors in which an incorrect base, which cannot form hydrogen bonds with the corresponding base in the parent strand, is incorporated into the daughter strand. The mismatch repair system promotes genomic fidelity by repairing base-base mismatches, insertion-deletion loops and heterologies generated during DNA replication and recombination.
Identifier: GO:0006298
Synonyms: MMR
Parent terms: is a DNA repair
Child terms with annotated genes: meiotic mismatch repair (2); mismatch repair involved in maintenance of fidelity involved in DNA-dependent DNA replication (1)
